Organism: Homo sapiens
Source: miEAA, NPInter mature

microRNAs (12):
hsa-miR-15b-5p, hsa-miR-16-1-3p, hsa-miR-195-3p, hsa-miR-212-5p, hsa-miR-22-3p, hsa-miR-335-3p, hsa-miR-376a-3p, hsa-miR-376b-3p, hsa-miR-424-5p, hsa-miR-494-3p, hsa-miR-497-3p, hsa-miR-503-3p

microRNA set: TTI1
